Organism: Mus musculus
Source: Gene Ontology annotations
Aspect: molecular function
Evidence codes: IEA electronic annotation; IMP mutant phenotype; ISO sequence orthology; ISS sequence or structural similarity

Genes annotated directly (1):
- Fads1 (fatty acid desaturase 1): enables, IMP PMID:22534642; IMP PMID:27382320; IEA; ISS; 1 more

GO term: acyl-CoA (8-3)-desaturase activity
Catalysis of the reaction: (8Z,11Z,14Z)-eicosatrienoyl-CoA + 2 Fe(II)-[cytochrome b5] + 2 H+ + O2 = (5Z,8Z,11Z,14Z)-eicosatetraenoyl-CoA + 2 Fe(III)-[cytochrome b5] + 2 H2O. Can also use a substrate with 3 double bonds (a (8Z,11Z,14Z,17Z)-eicosatetraenoyl-CoA) and add a fourth double bond (a (5Z,8Z,11Z,14Z,17Z)-eicosapentaenoyl-CoA).
Identifier: GO:0062076
Synonyms: acyl-CoA D5-desaturase activity; acyl-CoA delta(5)-desaturase activity; acyl-CoA delta5-desaturase activity
Parent terms: is a acyl-CoA desaturase activity
